STIMATE (Homo sapiens): relations recorded in curated interaction databases

STIMATE interacts with CCR4 (IntAct/BioGRID) [PMID 28298427]; CFTR (IntAct) [PMID 35156780]; DDX39A (BioGRID) [PMID 32393512]; GPR151 (BioGRID) [PMID 33961781].